Organism: Homo sapiens
Source: miEAA, NPInter mature

microRNAs (1):
hsa-miR-1224-3p

microRNA set: AC007092.1
